# ABalapppapap

Organism: Caenorhabditis elegans
Source: WormBase anatomy annotations

embryonic cell

Genes expressed here (3):
- elt-6 (Transcription factor elt-6): WBPaper00004833
- egl-18 (Putative transcription factor egl-18): WBPaper00004833
- hcp-3 (Histone H3-like centromeric protein hcp-3): uncertain, WBPaper00005281

Identifier: WBbt:0006578
Parent terms: is a apoptotic cell; is a embryonic cell
